G2/M transition of mitotic cell cycle
Candida parapsilosis CDC317, Gene Ontology annotations

The mitotic cell cycle transition by which a cell in G2 commits to M phase. The process begins when the kinase activity of M cyclin/CDK complex reaches a threshold high enough for the cell cycle to proceed. This is accomplished by activating a positive feedback loop that results in the accumulation of unphosphorylated and active M cyclin/CDK complex.

Identifier: GO:0000086
Synonyms: mitotic G2/M transition
Parent terms: is a mitotic cell cycle phase transition; is a cell cycle G2/M phase transition
Aspect: biological process
Evidence codes: IEA electronic annotation

Genes annotated directly (1):
- CDC28 (cyclin-dependent serine/threonine-protein kinase): acts upstream of or within, IEA
